Organism: Xenopus tropicalis
Source: Gene Ontology annotations
Aspect: molecular function
Evidence codes: IBA biological aspect of ancestor; IEA electronic annotation

Genes annotated directly (4):
- gen1: enables, IEA
- mus81 (MUS81 structure-specific endonuclease subunit): enables, IEA; IBA
- rad51c (RAD51 paralog C): contributes to, IBA
- slx1a (SLX1 homolog A, structure-specific endonuclease subunit): enables, IBA

GO term: crossover junction DNA endonuclease activity
Catalysis of the endonucleolytic cleavage at a junction such as a reciprocal single-stranded crossover between two homologous DNA duplexes (Holliday junction).
Identifier: GO:0008821
Synonyms: crossover junction endodeoxyribonuclease activity; crossover junction endoribonuclease activity; endodeoxyribonuclease RUS activity
Parent terms: is a DNA endonuclease activity, producing 3'-phosphomonoesters
